Curated Gene Ontology annotations of one organism
Evidence codes: ISS sequence or structural similarity

mitochondrial inner membrane (cellular component, GO:0005743)
- MT-CYB (Cytochrome b): located in, ISS

Organism: Tetrodontophora bielanensis
